Cell type: Mesenchymal stromal cell, Lung
Species: Homo sapiens
Database: CellMarker 2.0
Cell Ontology: CL:2000061
Papers: Single-cell analysis reveals fibroblast heterogeneity and myofibroblasts in systemic sclerosis-associated interstitial lung disease. Annals of the rheumatic diseases 2019 (PMID 31405848)
Tissue: Lung
Condition: normal

Marker genes (5):
- RGS5 (regulator of G protein signaling 5): experiment (PMID 31405848)
- MCAM (melanoma cell adhesion molecule): experiment (PMID 31405848)
- PDGFRB (platelet derived growth factor receptor beta): experiment (PMID 31405848)
- CSPG4 (chondroitin sulfate proteoglycan 4): experiment (PMID 31405848)
- NES (nestin): experiment (PMID 31405848)
